Organism: Homo sapiens
Source: Probes & Drugs

Targets (8):
- RORC (RAR related orphan receptor C): biochemical pActivity 5.05
- ALDH1A1 (aldehyde dehydrogenase 1 family member A1): biochemical pActivity 4.6
- HPGD (15-hydroxyprostaglandin dehydrogenase): biochemical pActivity 4.6
- RAB9A (RAB9A, member RAS oncogene family): biochemical pActivity 5.8
- LMNA (lamin A/C): biochemical pActivity 4.5
- SMN1 (survival of motor neuron 1, telomeric): biochemical pActivity 4.95
- NPC1 (NPC intracellular cholesterol transporter 1): biochemical pActivity 6.1
- KDM4E (lysine demethylase 4E): biochemical pActivity 4.55

Compound: PD227341
